RPS6KA3 (ribosomal protein S6 kinase A3)
Homo sapiens, KEA3, HIPPIE library

Content: binding partners from HIPPIE

Interacting proteins (78):
ESR1 SRC MAPK14 FYN NFKBIA GDA EIF3C MAPT CREB1 H2AX RPS6KA3 TRAF2 HTR2A GRIN1 MASP1 MAPK1 PKMYT1 HMGN2 SPRED2 DFFA BARX1 STIP1 FBXO7 NR4A1 FGF2
TMPO GSTK1 ZMYM5 SMS SHANK1 RASAL1 RPS6KA2 PLD1 MAPK3 PEA15 NDEL1 PKM BUB1 NHERF1 FGFR3 CDC37 CREBBP NTRK1 TMEM139 KLK3 STK11 TGM2 MAGI1 FGFR2 KRT18
STRADB NTAQ1 INS IRGC HMGN1 FGFR1 ILKAP HSP90AB1 EGFR IL17RA PDPK1 NFATC1 HSPA8 TRIM11 PPP6R2 NEDD4 ATP5PF MAPK7 HSP90AA1 FOXN2 GBA1 L1CAM YBX1 BAD SRF
MCC CSE1L GRIN2D
